Gene set: HPV Infection and Cancer
Species: Homo sapiens
Database: Enrichr library Elsevier Pathway Collection
Set type: genes taking part in a curated pathway
Resource: http://www.transgene.ru/disease-pathways/

Genes (65):
ATP6V0C AURKA BAX BCL2 BID BRD4 CASP3 CASP7 CASP8 CCNA2 CCNB2 CDC20 CDH1 CDK2 CDK4 CDKN1A CDKN1B CFLAR CREB1 CUL2 CUL3 DEK EDNRA EGFR FADD
FOS FURIN GJA1 HIF1A HPV16-E1 HPV16-E2 HPV16-E4 HPV16-E5 HPV16-E6 HPV16-E7 HPV16-L1 HPV16-L2 IPO5 ITGA6 JUN KPNA2 KPNB1 KRT18 MYC NFX1 NUP153 RB1 RBX1 SAP25 SAP30
SDC1 SKP2 SP1 TERT TLR9 TNF TNFRSF1A TNFRSF1B TNPO1 TOP1 TP53 UBE3A USF1 USF2 VEGFA
